lipoyltransferase activity
Schizosaccharomyces pombe, Gene Ontology annotations

Catalysis of the reaction: (R)-lipoyl-5'-AMP + L-lysyl-[lipoyl-carrier protein] = (R)-N6-lipoyl-L-lysyl-[lipoyl-carrier protein] + AMP + 2 H+.

Identifier: GO:0017118
Parent terms: is a acyltransferase activity, transferring groups other than amino-acyl groups
Aspect: molecular function
Evidence codes: IBA biological aspect of ancestor

Genes annotated directly (1):
- aim22 (lipoate-protein ligase A): enables, IBA
